microRNA set: Fitm2
Species: Mus musculus
Database: miEAA, miRTarBase mature

microRNAs (13):
mmu-miR-804, mmu-miR-706, mmu-miR-1896, mmu-miR-298-5p, mmu-miR-3082-5p, mmu-miR-759, mmu-miR-139-5p, mmu-miR-709, mmu-miR-1195, mmu-miR-3089-5p, mmu-miR-1199-5p, mmu-miR-693-3p, mmu-miR-5135
